Transcription factor: KLF13 (KLF transcription factor 13)
Species: Homo sapiens
Database: ChEA3 tissue library, heart
Content: genes co-expressed with the factor in samples of this tissue

Co-expressed genes (300):
DAND5, PAK6, EEF1DP4, RP11-1109M24.13, HNRNPA3P7, GRAP2, RP11-321N4.5, RP11-894J14.5, KAT8, PDE8B, CENPL, MTFR2, GABRA2, MUC16, GALNT6, GCNT4, RNF217, HOXB4, ZNF385D, KCNV1, AARS2, VRK1, IL10RA, RP11-760D2.7, KRT18P18,
TRMT5, MYO15A, LUZP2, SYTL4, AP3B2, ZNF713, SHPK, IQCB1, PLA2G6, ODF2L, TUNAR, MAP3K8, ANAPC4, UBXN2A, METTL16, ZNF672, CES3, RPAP1, EIF4A3, ZBTB11, SETD1B, COPA, C1RL, HIRA, MOB3A,
HMG20A, SNX6, IFNGR2, METTL3, PPP2R1B, SPINDOC, C3orf38, ZDHHC2, ADGRE5, SHE, PLEKHA8, RAB27B, SLC30A4, MAP3K11, SIPA1, SPATS2, CHML, AP1G2, DEF8, PPP1R12A, ANKS6, NFATC4, DESI1, MAPRE1, TSG101,
PELP1, UQCC1, HRC, YTHDF2, DNAJC5, NPIPB5, MON2, TRIM2, TRIB2, LHFPL2, MTCO3P12, ANPEP, PRPF31, ARL1, MARK3, SEPTIN7, LARP4, SRSF8, DOCK5, TCF25, EVI5, YPEL5, DHX33, CHFR, GTF2I,
SETSIP, CPNE1, DYM, CAPN1, ITGB3, CLOCK, IGF2BP3, ILF3, CA1, UBXN4, NPM1P25, CUL3, UBA2, NPM1P33, TMX3, SLMAP, ZBTB37, RALY, ROBO1, PDCD6IP, BLOC1S6, VMP1, MAGT1, NPIPA1, GNPTAB,
IRS4, IFIT1, NGRN, ILF2, TUBB2A, MAVS, CLK1, E2F4, ATXN2L, IGF2BP1, NDUFAB1, RC3H2, RBPMS, ARHGAP35, ADCY9, ARIH1, LDLR, PHF3, PARP1, EIF4A1, GADD45B, ZNF75A, MELK, RBBP7, CKAP4,
GNL3, PRKCSH, ZMYM2, BICC1, NOP56, IFRD1, MTCO1P53, AC005336.5, HNF1A, PTMAP5, FTH1P11, C1orf210, CD226, PTMAP2, MTRNR2L5, KCNH1, AFF4, SLC22A2, SRSF11, CCT6A, ZNF169, KIAA0513, SLC25A45, ZNF764, TAL1,
SAMHD1, VPS37C, ADAMTSL2, ZNF69, UBE3D, TUBB1, FAM110A, SMARCA5, RAB3A, CENPO, CCNL1, ST6GAL2, EIF5B, IRF2, SFXN2, PCYT1B, FLAD1, ATF7IP2, HINT3, TAF1D, ATF1, METTL13, ANKRD40, RAB35, RPL11,
CD68, WDR55, ERICH3, ANKRD13C, RP11-294C11.5, NUAK2, ATP5MC3, RPF2, GGA3, RNF123, APOB, NPM1P14, OR4D1, NAE1, RPS27P12, LINC03043, AC006466.5, COX6CP6, SELENOWP1, OR4K11P, LCE5A, TRAV24, RP11-822E23.3, RP11-64C12.7, USP9YP2,
COX5AP2, BORCS8P1, CTD-3187F8.6, SRD5A3, CCNG2P1, FRG2EP, RAD17P1, MRPS33P3, KRTAP19-8, RP11-219I21.1, TRAV20, TRAV29DV5, NDUFA12P1, RP11-75A9.1, RP11-114N19.5, TRAJ46, RP11-169L17.5, RPL31P15, SLC25A47P1, CTBP2P5, SCGB1C1, IGHV3-38, RP11-64C12.9, TRAJ45, IGLV8OR8-1,
AC005229.7, RP11-320J16.1, AC007322.7, RP11-496I2.4, SPZ1, TBC1D3P4, RP11-397D21.1, OR5AZ1P, RP11-160C18.4, TRAV37, RP1-229K20.8, KIR2DL5A, RP11-576N17.4, OR4A12P, AE000658.25, MTCO3P1, RP11-763B22.11, RP5-1003J2.4, VN1R38P, RPL7L1P13, GPR152, TRAJ30, RP11-611O2.6, RPL12P49, IGHV3OR16-15,
VN1R40P, MTND1P31, TRGVA, HAUS6P2, NDUFB4P9, TGM6, PPP1R2C, RP11-83M16.1, RP1-164L12.1, RP11-790J24.2, RP11-347H15.6, SAPCD2P2, CLRN2, TRAJ34, RP11-51L5.4, MAGEB6B, OR4A9P, VN1R6P, HPRT1P1, SLC25A51P1, MARK2P13, TRBJ1-6, RP11-448N11.2, MICF, ZNF861P
